Organism: Schizosaccharomyces pombe
Source: PomBase single-locus phenotype annotations

Genes whose perturbation gives this phenotype (1):
- plh1 (phospholipid--diacylglycerol acyltransferase Plh1): plh1delta (deletion, Enzyme assay data) PMID:12963726

Phenotype: increased diacylglycerol O-acyltransferase activity
A molecular function phenotype in which the observed rate of diacylglycerol O-acyltransferase activity is increased.
Identifier: FYPO:0003960
Synonyms: increased DGAT activity
Parent terms: is a increased catalytic activity; is a abnormal diacylglycerol O-acyltransferase activity
